OR51V1 (Homo sapiens): relations recorded in curated interaction databases

OR51V1 interacts with ZMPSTE24 (BioGRID) [PMID 33961781].